Organism: Mus musculus
Source: Gene Ontology annotations
Aspect: biological process
Evidence codes: IBA biological aspect of ancestor; IDA direct assay; IEA electronic annotation; IMP mutant phenotype; ISO sequence orthology; ISS sequence or structural similarity

Genes annotated directly (12):
- Cdk11b (cyclin dependent kinase 11B): involved in, ISS; IBA
- Celf4 (CUGBP, Elav-like family member 4): involved in, IEA
- Hnrnpk (heterogeneous nuclear ribonucleoprotein K): involved in, IBA
- Jmjd6 (jumonji domain containing 6): involved in, IMP PMID:21300889; IEA; ISO
- Khdrbs1 (KH domain containing, RNA binding, signal transduction associated 1): involved in, IDA PMID:22196734; IEA
- Khdrbs2 (KH domain containing, RNA binding, signal transduction associated 2): involved in, IDA PMID:22196734; IEA
- Khdrbs3 (KH domain containing, RNA binding, signal transduction associated 3): involved in, IDA PMID:22196734; IEA
- Larp7 (La ribonucleoprotein 7, transcriptional regulator): involved in, IMP PMID:32017896; IEA; ISO
- Mettl16 (methyltransferase 16, N6-methyladenosine): involved in, ISS; ISO
- Qki (quaking, KH domain containing RNA binding): involved in, IMP PMID:33378678; IMP PMID:33397958; IMP PMID:36627242; IDA PMID:29021242; 3 more
- Son (Son DNA binding protein): involved in, ISS; IBA; IEA; ISO
- Srrm1 (serine/arginine repetitive matrix 1): involved in, IBA

Genes annotated directly: involved in, ISS; IEA; ISO (6):
- H1f3 (H1.3 linker histone, cluster member)
- H1f2 (H1.2 linker histone, cluster member)
- Sap30bp (SAP30 binding protein)
- Rbm39 (RNA binding motif protein 39)
- Ythdc1 (YTH domain containing 1)
- Srsf3 (serine and arginine-rich splicing factor 3)

Genes annotated directly: involved in, IEA; ISO (5):
Ccnl1 Ccnl2 Rbm20 Srsf10 Tia1

Shown not to apply (1):
- Mettl16 : involved in, IDA PMID:29262316

Further genes annotated to more specific terms (101):
Rbm47, Rbm4, Celf6, Rbm15b, Rbfox2, Puf60, Srrm4, Srsf12, Rbm24, Zbtb7a, Hnrnpa2b1, Nsrp1, Celf5, Thumpd2, Rbm7, Snw1, Srsf9, Eif4a3, Mbnl1, Magoh, Gm7324, Rbm15, Lmntd2, Akr1c6, Banp,
Slirp, Pcbp4, Npm1, Rbfox3, Rbm4b, Srsf7, Ncbp1, Thrap3, C1qbp, Celf3, Clns1a, Ddx5, Rbm25, U2af2, Rbm5, Ptbp3, Prpf19, Srsf6, Prdx6, Dyrk1a, Sap18, Rbpms, Smu1, Rbmxl1, Tra2b,
Nova2, Upf3b, Rnps1, Slc39a5, Srsf1, Eif1, Rbmx, Zfp64, Arglu1, Upf3a, Rps6kb1, Rbm14, Hnrnpl, Nova1, Myod1, Nup98, Ddx17, Mbnl2, Rbm42, Rbpms2, Celf1, Exosc10, Srsf4, Tial1, Fmr1,
Rbm11, Rbm10, Arb2a, Ptbp1, Hnrnpa1, Prdx6b, Dazap1, Hmx2, Srsf5, Snrnp70, Wtap, Prmt5, Tra2a, Wdr77, Celf2, Rest, Srsf2, Hnrnpu, Sfswap, Rbfox1, Hspa8, Rbm8a, Acin1, Upf1, Obi1,
Ddx43

GO term: regulation of mRNA splicing, via spliceosome
Any process that modulates the frequency, rate or extent of mRNA splicing via a spliceosomal mechanism.
Identifier: GO:0048024
Synonyms: regulation of nuclear mRNA splicing, via spliceosome
Parent terms: is a regulation of RNA splicing; is a regulation of mRNA processing
Regulates: regulates mRNA splicing, via spliceosome
Child terms with annotated genes: regulation of alternative mRNA splicing, via spliceosome (73); negative regulation of mRNA splicing, via spliceosome (26); positive regulation of mRNA splicing, via spliceosome (31); regulation of mRNA cis splicing, via spliceosome (5)
